Autosis drivers, FerrDb: gene and evidence
Organism: Homo sapiens

SLC5A2: Here we demonstrated that the SGLT2 inhibitor, Empagliflozin (EMPA), suppresses cardiomyocytes autosis (autophagic cell death) to confer cardioprotective effects [SLC5A2 promotes Autosis; deduced; PMID 33417139]
SLC9A1: Knockdown of NHE1 significantly rescued glucose deprivation-induced autosis. In contrast, overexpression of NHE1 aggravated the cardiomyocytes death in response to starvation, which was effectively rescued by EMPA treatment [SLC9A1 promotes Autosis; validated; PMID 33417139] In contrast, overexpression of NHE1 aggravated the cardiomyocytes death in response to starvation, which was effectively rescued by EMPA treatment [NHE1 promotes Autosis; validated; PMID 33417139]
RUBCN: Cardiac tissue-specific knockout of Rubicon attenuates I/R injury and simultaneously inhibits autosis [RUBCN promotes Autosis; validated; PMID 32364533]
BECN1: siRNA knockdown of the essential autophagy gene, beclin 1, decreased autophagy in HeLa cells (Fig. S1I), decreased Tat-Beclin 1-induced cell death (Fig. S1J), and increased clonogenic survival (Fig. 1F) [BECN1 promotes Autosis; validated; PMID 24277826] Beclin 1 and Na+,K+-ATPase interact during autophagy- and autosis-inducing conditions [BECN1 promotes Autosis; deduced; PMID 31941841] Inhibition of autophagy by Beclin 1 siRNA rescues phycocyanin-mediated cell death in PANC-1 cells [BECN1 promotes Autosis; validated; PMID 27694919]
ATG13: Furthermore, doxycycline-inducible shRNA knockdown of ATG13 or ATG14 in U2OS cells decreased Tat-Beclin 1-induced autophagy (Fig. S1K), protected against Tat-Beclin 1-induced cell death (Fig. S1L), and increased clonogenic survival (Fig. 1G) [ATG13 promotes Autosis; validated; PMID 24277826]
ATG14: Furthermore, doxycycline-inducible shRNA knockdown of ATG13 or ATG14 in U2OS cells decreased Tat-Beclin 1-induced autophagy (Fig. S1K), protected against Tat-Beclin 1-induced cell death (Fig. S1L), and increased clonogenic survival (Fig. 1G) [ATG14 promotes Autosis; validated; PMID 24277826]
ATG7: Thus, autophagy genes are required for starvation-induced autosis [ATG7 promotes Autosis; predicted; PMID 24277826]
ATG5: Thus, autophagy genes are required for starvation-induced autosis [ATG5 promotes Autosis; predicted; PMID 24277826]
ADGRF1: This screen identified 13 candidate regulators of autosis whose inhibition resulted in greater than 40% protection against autotic cell death [ADGRF1 promotes Autosis; screened; PMID 31941841]
ARSI: This screen identified 13 candidate regulators of autosis whose inhibition resulted in greater than 40% protection against autotic cell death [ARSI promotes Autosis; screened; PMID 31941841]
ATP1A1: This screen identified 13 candidate regulators of autosis whose inhibition resulted in greater than 40% protection against autotic cell death. Beclin 1 and Na+,K+-ATPase interact during autophagy- and autosis-inducing conditions [ATP1A1 promotes Autosis; deduced; PMID 31941841]
CSPP1: This screen identified 13 candidate regulators of autosis whose inhibition resulted in greater than 40% protection against autotic cell death [CSPP1 promotes Autosis; screened; PMID 31941841]
KCNN4: This screen identified 13 candidate regulators of autosis whose inhibition resulted in greater than 40% protection against autotic cell death [KCNN4 promotes Autosis; screened; PMID 31941841]
KCNQ2: This screen identified 13 candidate regulators of autosis whose inhibition resulted in greater than 40% protection against autotic cell death [KCNQ2 promotes Autosis; screened; PMID 31941841]
NICN1: This screen identified 13 candidate regulators of autosis whose inhibition resulted in greater than 40% protection against autotic cell death [NICN1 promotes Autosis; screened; PMID 31941841]
RAB40AL: This screen identified 13 candidate regulators of autosis whose inhibition resulted in greater than 40% protection against autotic cell death [RAB40AL promotes Autosis; screened; PMID 31941841]
SAMD4A: This screen identified 13 candidate regulators of autosis whose inhibition resulted in greater than 40% protection against autotic cell death [SAMD4A promotes Autosis; screened; PMID 31941841]
SPG7: This screen identified 13 candidate regulators of autosis whose inhibition resulted in greater than 40% protection against autotic cell death [SPG7 promotes Autosis; screened; PMID 31941841]
SYS1: This screen identified 13 candidate regulators of autosis whose inhibition resulted in greater than 40% protection against autotic cell death [SYS1 promotes Autosis; screened; PMID 31941841]
THBS3: This screen identified 13 candidate regulators of autosis whose inhibition resulted in greater than 40% protection against autotic cell death [THBS3 promotes Autosis; screened; PMID 31941841]
TRPT1: This screen identified 13 candidate regulators of autosis whose inhibition resulted in greater than 40% protection against autotic cell death [TRPT1 promotes Autosis; screened; PMID 31941841]
PRKAA1: SSHE activated AMPK, a positive regulator of autophagy, and inhibited mTOR, a negative autophagic regulator (Fig 3C and 3D). SSHE induces autotic cell death rather than apoptosis or necroptosis in Panc-1 cells [PRKAA1 promotes Autosis; deduced; PMID 25961833]
PRKAA2: SSHE activated AMPK, a positive regulator of autophagy, and inhibited mTOR, a negative autophagic regulator (Fig 3C and 3D). SSHE induces autotic cell death rather than apoptosis or necroptosis in Panc-1 cells [PRKAA2 promotes Autosis; deduced; PMID 25961833]
PRKAB1: SSHE activated AMPK, a positive regulator of autophagy, and inhibited mTOR, a negative autophagic regulator (Fig 3C and 3D). SSHE induces autotic cell death rather than apoptosis or necroptosis in Panc-1 cells [PRKAB1 promotes Autosis; deduced; PMID 25961833]
PRKAB2: SSHE activated AMPK, a positive regulator of autophagy, and inhibited mTOR, a negative autophagic regulator (Fig 3C and 3D). SSHE induces autotic cell death rather than apoptosis or necroptosis in Panc-1 cells [PRKAB2 promotes Autosis; deduced; PMID 25961833]
